Organism: Homo sapiens
Source: ChEA3 tissue library, innate immunity
Content: genes co-expressed with the factor in samples of this tissue

Co-expressed genes (300):
UBE4A PIK3C2A ZDHHC21 EVI5 GDAP2 OPA1 VPS13B TRPM7 SNX13 SETD7 RHOT1 LIN54 ZNF280D ATL3 TACC1 CPSF2 STAM2 NPAT DICER1 ZNF43 SLC39A9 ZDHHC20 ATM SLF2 CTDSPL2
PIK3R4 ZNF675 DNAJB14 EEA1 ZNF780A GOPC ZNF708 DLG1 TET2 HOOK3 SEC23A LCORL HEATR5A AGGF1 CRLF3 ESCO1 ROCK1 CREB1 KMT2C LNPEP AC000367.1 CCDC88A SOS2 PCYOX1 SCAF11
ATP7A HELZ FADS1 FRYL ZNF420 AC069368.3 GCFC2 FOXN2 TSLIG2 WDR44 PPIP5K2 WDR7 VPS13C REST UGGT1 HECTD1 PIK3R1 SPTLC1 TBC1D5 DIS3L C2orf69 KIF5B SEL1L RNASEL EMC1
VPS41 ATG2B CRYBG3 RELCH ACAP2 MSH3 PBRM1 SKIC3 RAB39A TRPS1 LPP DPP8 RANBP2 STX16 ARFGEF2 SPOPL ZNF737 ADAM10 RP11-613M10.9 HEATR3 DNAJC16 LMBRD2 COMMD2 ERI2 RBM12B
AGL ARCN1 ELF2 IQGAP1 PPP4R3B UHMK1 UBR3 QSER1 HIBCH COG6 PNPLA3 DOCK11 ACBD3 BIRC6 ZNF398 ATG4C ZNF254 STRN DIS3 TBC1D31 ZNF106 RASA2 MAN1A2 RSRC1 MANEA
DNAJC13 CCDC7 UBR1 TBCK ZBTB37 BLTP1 UGGT2 WASHC4 WDR36 MRS2 GABPA NR1D2 INVS POLK WDFY3 SMIM15 SP3 CNOT6L TMOD3 RMDN2 TRAK2 LACTB2 ZNF100 ZBTB14 DNAJC24
USP9X SLC35D1 LRRC37A5P MTR MESD NIN PIKFYVE KIAA0513 VPS4B RPP14 RP11-701H24.9 NAPEPLD USP32 SMG1 ARFGEF1 ADAM9 SNX30 SLC22A5 USP34 APPL1 PMS1 ANKZF1 MOK DTWD2 PANK3
CEP350 R3HCC1L ZNF449 PDCD2L CEP43 PRORP AGPS IVNS1ABP NCBP1 KRIT1 RAB14 CLTC HIPK3 EFCAB13 SLC9A6 RP11-599B13.6 ZNF713 CYP4V2 RP11-1021N1.1 TMED8 PTBP3 C11orf58 DHX29 CRCP PLEKHA3
FKBP7 TCEA1 FGD6 FAR1 ITSN2 PRKD3 CFAP97 ASXL2 PPP1R12A PPARGC1B CSTF1 WDFY1 URI1 KLHDC1 CASP8AP2 EBAG9 ZZZ3 DENND4C SSR1 MMGT1 FGD4 AHNAK CHD9 CNOT1 PTER
ITPR2 ETNK1 SLK MTBP ZNF714 BRD10 SGK3 NHLRC2 EPM2A SNHG33 NDUFS1 TDRD6 NUBPL CNNM3 RBM45 TRAPPC11 ZYG11B RP11-43F13.1 TCEAL1 IKBIP PEX1 DMXL1 FCHO2 ZFC3H1 TMEM33
PUS7L MYCBP2 RAPGEF6 VPS50 ZNF148 AP4E1 SACM1L NUFIP2 ATE1 ANKRD17 MAN2A1 NIPBL RAB11FIP2 TMA16 SMG1P1 HMGN2P4 SIGLEC17P CCSAP NTNG1 LPGAT1 BAG4 AKAP10 XXBAC-BPG181M17.5 NPHP3 IPO5P1
GTF2H1 ZNF680 HERC1 OTUD6B THUMPD1 USF3 BLTP3B POMK UBA3 TAF1 OSBPL1A CPLANE1 RPL7AP26 ATP10D C9orf85 CEP104 AQR TAOK1 UEVLD PIP4P2 C10orf55 USP37 HSPA14 PTPRC ZNF616

Transcription factor: CLOCK (clock circadian regulator)
